Organism: Homo sapiens
Source: Enrichr library PFOCR Pathways 2023
Set type: genes read from a pathway figure of a published paper
Resource: https://pfocr.wikipathways.org/

Genes (13):
APC, BCL10, CD4, CDC42, GRB2, LAT, LCK, MALT1, PLCG1, RAC1, RAC2, VAV1, ZAP70

Gene list: PMC4160340 F2
Study: PMC4160340
